Organism: Homo sapiens
Source: miEAA, NPInter mature

microRNAs (36):
hsa-miR-561-3p, hsa-miR-410-3p, hsa-miR-636, hsa-miR-144-3p, hsa-miR-23c, hsa-miR-519c-3p, hsa-miR-23b-3p, hsa-miR-520g-3p, hsa-miR-3160-3p, hsa-miR-10b-3p, hsa-miR-4735-3p, hsa-miR-3136-5p, hsa-miR-3151-5p, hsa-miR-597-5p, hsa-miR-23a-3p, hsa-miR-128-3p, hsa-miR-224-3p, hsa-miR-16-1-3p, hsa-miR-519a-3p, hsa-miR-130a-3p, hsa-miR-548x-3p, hsa-miR-519b-3p, hsa-miR-18b-3p, hsa-miR-342-3p, hsa-miR-4310,
hsa-miR-520h, hsa-miR-3681-3p, hsa-miR-107, hsa-miR-606, hsa-miR-526b-3p, hsa-miR-103a-2-5p, hsa-miR-101-3p, hsa-miR-21-3p, hsa-miR-216a-3p, hsa-miR-31-5p, hsa-miR-18a-3p

microRNA set: ZC3H12C
